microRNA set: PRKCZ
Species: Homo sapiens
Database: miEAA, miRTarBase mature

microRNAs (2):
- hsa-miR-200c-3p
- hsa-miR-25-5p
